neurofilament cytoskeleton organization
Bos taurus, Gene Ontology annotations

A process that is carried out at the cellular level which results in the assembly, arrangement of constituent parts, or disassembly of cytoskeletal structures comprising neurofilaments and their associated proteins.

Identifier: GO:0060052
Synonyms: neurofilament cytoskeleton organisation
Parent terms: is a intermediate filament cytoskeleton organization
Aspect: biological process
Evidence codes: IEA electronic annotation; ISS sequence or structural similarity

Genes annotated directly (3):
- ATF2 (activating transcription factor 2): involved in, IEA
- NEFL (neurofilament light chain): involved in, ISS
- SOD1 (superoxide dismutase 1): involved in, ISS
